# eye morphogenesis (GO:0048592)

Organism: Homo sapiens
Source: miEAA, GO Annotations indirect mature

microRNAs (55):
hsa-miR-3689c, hsa-miR-29a-3p, hsa-miR-6785-5p, hsa-miR-29b-1-5p, hsa-let-7a-5p, hsa-miR-6762-3p, hsa-miR-30b-3p, hsa-miR-222-3p, hsa-miR-6780a-5p, hsa-miR-183-5p, hsa-miR-4516, hsa-miR-125a-3p, hsa-miR-5703, hsa-miR-3689b-3p, hsa-miR-3936, hsa-miR-29c-3p, hsa-let-7b-5p, hsa-miR-6883-5p, hsa-miR-143-3p, hsa-miR-29b-3p, hsa-miR-4738-5p, hsa-miR-744-5p, hsa-miR-6878-5p, hsa-miR-18a-3p, hsa-miR-4728-5p,
hsa-miR-369-3p, hsa-miR-543, hsa-miR-664a-3p, hsa-miR-30b-5p, hsa-miR-647, hsa-miR-604, hsa-miR-4666b, hsa-miR-6842-3p, hsa-miR-6760-5p, hsa-miR-4760-3p, hsa-miR-1233-5p, hsa-miR-7106-5p, hsa-let-7c-3p, hsa-miR-6778-5p, hsa-miR-145-5p, hsa-miR-6779-5p, hsa-miR-3689a-3p, hsa-miR-1273h-5p, hsa-miR-764, hsa-miR-149-3p, hsa-miR-6799-5p, hsa-miR-6825-5p, hsa-miR-210-3p, hsa-miR-767-5p, hsa-miR-3934-5p,
hsa-miR-26b-5p, hsa-miR-21-5p, hsa-miR-136-5p, hsa-miR-421, hsa-miR-4434
